Organism: Gallus gallus
Source: Gene Ontology annotations
Aspect: cellular component
Evidence codes: IEA electronic annotation; ISS sequence or structural similarity

Genes annotated directly (2):
- ADRM1 (adhesion regulating molecule 1): part of, IEA; ISS
- LOC100858626 (AN1-type zinc finger protein 2B-like): colocalizes with, IEA

Genes annotated directly: part of, IEA (27):
PAAF1, PRICKLE1, PSMA1, PSMA2, PSMA5, PSMA7, PSMB2, PSMB4, PSMB5, PSMC1, PSMC5, PSMC6, PSMD1, PSMD10, PSMD11, PSMD12, PSMD14, PSMD2, PSMD3, PSMD4, PSMD6, PSMD7, PSMD8, PSME1, SHFM1,
UBR1, ZFAND2A

Further genes annotated to more specific terms (11):
- PSME3
- PSMB1
- PSMB3
- PSMA6
- PSMA3
- UBQLN4 (ubiquilin 4)
- A0A8V0XZ67
- PSMD5
- PSMD13
- PSMD9
- PSMB7

GO term: proteasome complex
A large multisubunit complex which catalyzes protein degradation, found in eukaryotes, archaea and some bacteria. In eukaryotes, this complex consists of the barrel shaped proteasome core complex and one or two associated proteins or complexes that act in regulating entry into or exit from the core.
Identifier: GO:0000502
Synonyms: proteasome
Parent terms: is a intracellular protein-containing complex; is a endopeptidase complex
Child terms with annotated genes: proteasome core complex (13); proteasome accessory complex (21); nuclear proteasome complex (1); cytosolic proteasome complex (1)
